Lupus Erythematosus, Systemic
Homo sapiens, Comparative Toxicogenomics Database

Identifier: MESH:D008180

Marker or mechanism genes (58):
- TERT (telomerase reverse transcriptase): PMID 26808113
- IL10 (interleukin 10): PMID 19838195, 20728533
- MIR196A2 (microRNA 196a-2): PMID 27816459
- PXK (PX domain containing serine/threonine kinase like): PMID 18204446
- C1QA (complement C1q A chain): PMID 8840296
- IRAK4 (interleukin 1 receptor associated kinase 4): PMID 28003376
- PCNX3 (pecanex 3): PMID 26808113
- IL4 (interleukin 4): PMID 18158872
- SLC15A4 (solute carrier family 15 member 4): PMID 19838193
- TLR5 (toll like receptor 5): OMIM 601744
- HLA-DQA1 (major histocompatibility complex, class II, DQ alpha 1): PMID 11436868
- JAZF1 (JAZF zinc finger 1): PMID 19838195
- IRF5 (interferon regulatory factor 5): PMID 18204446, 19838193
- PRL (prolactin): PMID 14870917
- IFIH1 (interferon induced with helicase C domain 1): PMID 19838195, 24686847
- RASGRP3 (RAS guanyl releasing protein 3): PMID 19838193
- SYNGR1 (synaptogyrin 1): PMID 26808113
- ANXA3 (annexin A3): PMID 22446963
- TREX1 (three prime repair exonuclease 1): PMID 17660818
- TNIP1 (TNFAIP3 interacting protein 1): PMID 19838193, 19838195
- PTGS2 (prostaglandin-endoperoxide synthase 2): PMID 17761345
- CFB (complement factor B): PMID 19838195
- FAS (Fas cell surface death receptor): PMID 36999444
- BLK (BLK proto-oncogene, Src family tyrosine kinase): PMID 19838193
- FCGR2B (Fc gamma receptor IIb): OMIM 152700
- IL12B (interleukin 12B): PMID 19838195, 26808113
- PHRF1 (PHD and ring finger domains 1): PMID 18204446
- NCF1 (neutrophil cytosolic factor 1): PMID 28135245
- BLTP3A (bridge-like lipid transfer protein family member 3A): PMID 19838195
- CAT (catalase): PMID 27497885
- CR2 (complement C3d receptor 2): OMIM 610927
- CD226 (CD226 molecule): PMID 26808113
- TNFSF4 (TNF superfamily member 4): PMID 18059267, 19838193
- STAT4 (signal transducer and activator of transcription 4): PMID 18204446, 19838193
- P2RY12 (purinergic receptor P2Y12): PMID 15304052
- BANK1 (B cell scaffold protein with ankyrin repeats 1): PMID 18204447
- PTPN22 (protein tyrosine phosphatase non-receptor type 22): PMID 18204446, 21190368
- CLEC16A (C-type lectin domain containing 16A): PMID 19838195
- FCGR2A (Fc gamma receptor IIa): PMID 18204446
- TCF7 (transcription factor 7): PMID 26808113
- IKZF1 (IKAROS family zinc finger 1): PMID 19838193
- CD40LG (CD40 ligand): PMID 28793932
- PRDM1 (PR/SET domain 1): PMID 19838195
- TNFAIP3 (TNF alpha induced protein 3): PMID 19165918, 19165919, 19838193, 21336280
- SIGLEC6 (sialic acid binding Ig like lectin 6): PMID 26808113
- CSK (C-terminal Src kinase): PMID 23042117
- DNASE1L3 (deoxyribonuclease 1L3): PMID 22019780
- RASGRP1 (RAS guanyl releasing protein 1): PMID 26808113
- ITGAM (integrin subunit alpha M): PMID 18204446, 18204448
- CLU (clusterin): PMID 15304052
- ETS1 (ETS proto-oncogene 1, transcription factor): PMID 19838193
- SH2B3 (SH2B adaptor protein 3): PMID 19838195
- CRP (C-reactive protein): PMID 17718048
- DEF6 (DEF6 guanine nucleotide exchange factor): PMID 26808113
- IL21 (interleukin 21): PMID 17911475
- IL6 (interleukin 6): PMID 18158872
- DNASE1 (deoxyribonuclease 1): OMIM 152700
- HLA-DRB1 (major histocompatibility complex, class II, DR beta 1): PMID 11436868

Therapeutic target genes (1):
- IL21R (interleukin 21 receptor): PMID 17911475
